Organism: Homo sapiens
Source: Harmonizome dataset SynGO Synaptic Gene Annotations
Set type: biological term
Association: gene-biological terms associations from curated gene annotations
Measurement: association by literature curation

Genes (7):
- ADGRL2 (adhesion G protein-coupled receptor L2)
- ADGRL3 (adhesion G protein-coupled receptor L3)
- APBB1 (amyloid beta precursor protein binding family B member 1)
- CD2AP (CD2 associated protein)
- FLNA (filamin A)
- NBEA (neurobeachin)
- PTPRS (protein tyrosine phosphatase receptor type S)

Gene set: synapse organization
A process that is carried out at the cellular level which results in the assembly, arrangement of constituent parts, or disassembly of a synapse, the junction between a neuron and a target (neuron, muscle, or secretory cell). (Gene Ontology, GO_0050808)
